Set: PMC5495776-41523 2017 28 MOESM1 ESM.docx-0-ABL1 ABL1
Species: Homo sapiens
Database: Enrichr library Rummagene kinases
Study: PMC5495776
Set type: gene sets mined from supplementary tables of open-access papers
Resource: https://rummagene.com/

Genes (10):
- AKT1 (AKT serine/threonine kinase 1)
- ALK (ALK receptor tyrosine kinase)
- AR (androgen receptor)
- BRAF (B-Raf proto-oncogene, serine/threonine kinase)
- BTK (Bruton tyrosine kinase)
- CBL (Cbl proto-oncogene)
- CDK4 (cyclin dependent kinase 4)
- CHEK2 (checkpoint kinase 2)
- CSF1R (colony stimulating factor 1 receptor)
- KNSTRN (kinetochore localized astrin (SPAG5) binding protein)
